Organism: Mus musculus
Source: Rat Genome Database Pathway Ontology annotations
Evidence codes: ISO sequence orthology; TAS traceable author statement

Genes annotated directly (21):
- Rdh7 (retinol dehydrogenase 7): TAS PMID:21621639
- Rbp4 (retinol binding protein 4, plasma): ISO PMID:21621639; ISO PMID:21782034
- Aldh1a1 (aldehyde dehydrogenase family 1, subfamily A1): TAS PMID:21621639; ISO PMID:21138835
- Dhrs9 (dehydrogenase/reductase 9): ISO PMID:21138835; ISO PMID:21621639
- Fabp5 (fatty acid binding protein 5, epidermal): ISO PMID:21621639
- Crabp1: ISO PMID:21621639
- Cyp26c1 (cytochrome P450, family 26, subfamily c, polypeptide 1): ISO PMID:21621639
- Aldh1a2 (aldehyde dehydrogenase family 1, subfamily A2): ISO PMID:21138835; ISO PMID:21621639
- Rdh1 (retinol dehydrogenase 1 (all trans)): ISO PMID:21138835
- Ttr (transthyretin): ISO PMID:21782034
- Ces1g (carboxylesterase 1G): ISO PMID:21621639
- Cyp26b1 (cytochrome P450, family 26, subfamily b, polypeptide 1): ISO PMID:21138835; ISO PMID:21621639
- Rbp1 (retinol binding protein 1, cellular): ISO PMID:21621639
- Crabp2: ISO PMID:21621639
- Aldh1a3 (aldehyde dehydrogenase family 1, subfamily A3): ISO PMID:21138835; ISO PMID:21621639
- Rdh10 (retinol dehydrogenase 10 (all-trans)): ISO PMID:21138835; ISO PMID:21621639
- Lrat (lecithin-retinol acyltransferase (phosphatidylcholine-retinol-O-acyltransferase)): ISO PMID:21621639
- Cyp26a1 (cytochrome P450, family 26, subfamily a, polypeptide 1): ISO PMID:21621639
- Rdh16 (retinol dehydrogenase 16): ISO PMID:21621639
- Stra6: ISO PMID:21621639; ISO PMID:21782034
- Ces1d (carboxylesterase 1D): ISO PMID:21621639

Pathway: retinoic acid metabolic pathway
The reactions involved in deriving retinoic acid (RA) from retinal and its further processing to more polar derivatives. Retinoic acid engages several retinoic acid receptors; its actions are important for neurological and immune system functions and for energy balance. Deregulation of proper RA activity has been associated with obesity and cancer.
Identifier: PW:0001004
Synonyms: RA metabolic pathway
Parent terms: is a retinoid metabolic pathway
